Organism: Caenorhabditis elegans
Source: WormBase anatomy annotations

Genes expressed here (1):
- lin-29 (C2H2-type domain-containing protein;Zinc finger transcription factor lin-29): WBPaper00003403

Structure: B.araa
post-embryonic cell of pedigree B.araa, only present in males.
Identifier: WBbt:0007828
Parent terms: is a post-embryonic cell
